Organism: Homo sapiens
Source: miEAA, NPInter mature

microRNAs (1):
hsa-miR-106a-3p

microRNA set: RP4-647J21.1
